# small GTPase binding

Organism: Homo sapiens
Source: miEAA, miRPathDB GO Molecular function mature

microRNAs (13):
hsa-miR-203a-3p hsa-miR-6824-5p hsa-miR-6765-5p hsa-miR-4278 hsa-miR-155-5p hsa-miR-203a-5p hsa-miR-19a-3p hsa-miR-191-5p hsa-miR-1-3p hsa-miR-19b-3p hsa-miR-135a-5p hsa-miR-101-3p hsa-miR-193b-3p
